regulation of mRNA stability
Homo sapiens, miEAA, miRPathDB GO Biological process mature

microRNAs (35):
hsa-miR-125a-5p hsa-miR-484 hsa-miR-877-5p hsa-miR-324-5p hsa-miR-548e-5p hsa-miR-5011-5p hsa-miR-1277-5p hsa-miR-378a-3p hsa-miR-34c-3p hsa-miR-190a-3p hsa-miR-744-5p hsa-miR-125b-5p hsa-miR-5681a hsa-miR-186-5p hsa-miR-423-3p hsa-miR-27a-3p hsa-miR-96-5p hsa-miR-133b hsa-miR-615-3p hsa-let-7b-5p hsa-miR-410-3p hsa-miR-100-5p hsa-miR-34a-5p hsa-miR-224-5p hsa-miR-16-5p
hsa-miR-18a-5p hsa-miR-331-3p hsa-miR-99a-5p hsa-miR-203a-3p hsa-miR-625-3p hsa-miR-92a-3p hsa-miR-26a-5p hsa-miR-651-3p hsa-miR-4278 hsa-miR-149-5p
